Organism: Homo sapiens
Source: Rat Genome Database disease ontology annotations
Evidence codes: IAGP association of genotype and phenotype

Genes annotated directly (1):
- LRP4 (LDL receptor related protein 4): IAGP from OMIM; IAGP from ClinVar PMID:16199547; IAGP from ClinVar PMID:17576681; 3 more

Disease: congenital myasthenic syndrome 17
A congenital myasthenic syndrome that has material basis in compound heterozygous mutation in the LRP4 gene on chromosome 11p11.
Identifier: DOID:0110674
Synonyms: CMS17
Parent terms: is a autosomal recessive disease; is a congenital myasthenic syndrome
